Disease: long QT syndrome 9
Species: Danio rerio
Database: Alliance of Genome Resources disease annotations
Description: A long QT syndrome that has material basis in mutation of the CAV3 gene on chromosome 3p25.3.
Identifier: DOID:0110650
Synonyms: Long Qt Syndrome 2-9; LQT9
Parent terms: is a autosomal dominant disease; is a digenic disease; is a long QT syndrome
Evidence codes: IEA electronic annotation

Associated genes (1):
- cav3 (caveolin 3): implicated via orthology, IEA based on CAV3 (Hsa)
